# positive regulation of sensory neuron axon guidance

Organism: Caenorhabditis elegans
Source: Gene Ontology annotations
Aspect: biological process
Evidence codes: IGI genetic interaction

Any process that activates or increases the frequency, rate or extent of sensory neuron axon guidance.

Genes annotated directly (5):
- cwn-1 (Protein Wnt-1): involved in, IGI with egl-20 PMID:16516839
- egl-20 (Protein Wnt): involved in, IGI with cwn-1 PMID:16516839
- lin-18 (Inactive tyrosine-protein kinase RYK): involved in, IGI with mig-1 PMID:16516839
- mig-1 (Frizzled-4): involved in, IGI with mom-5 PMID:16516839; IGI with lin-18 PMID:16516839
- mom-5 (Protein mom-5): involved in, IGI with mig-1 PMID:16516839

Identifier: GO:1905491
Synonyms: up regulation of sensory neuron axon guidance; up-regulation of sensory neuron axon guidance; upregulation of sensory neuron axon guidance
Parent terms: is a positive regulation of axon guidance; is a regulation of sensory neuron axon guidance
Regulates: positively regulates sensory neuron axon guidance
